Compound: PMID21123062C27
Species: Homo sapiens
Database: Probes & Drugs

Targets (4):
- STK16 (serine/threonine kinase 16): inhibitor
- MET (MET proto-oncogene, receptor tyrosine kinase): inhibitor; biochemical pActivity 8.0; cellular pActivity 7.36
- INSR (insulin receptor): biochemical pActivity 6.14
- STK38L (serine/threonine kinase 38 like): inhibitor
